NAADP-sensitive calcium-release channel activity
Dictyostelium discoideum, Gene Ontology annotations

Enables the transmembrane transfer of a calcium ion by a channel that opens when nicotinic acid adenine dinucleotide phosphate (NAADP) has been bound by the channel complex or one of its constituent parts.

Identifier: GO:0072345
Parent terms: is a intracellularly gated calcium channel activity
Aspect: molecular function
Evidence codes: IBA biological aspect of ancestor

Genes annotated directly (1):
- DDB_G0291275 (hypothetical protein): enables, IBA
